Gene list: PMC8427949-12915 2021 1127 MOESM9 ESM.xlsx-Up-regulated motif-Table S5 Motif Enrichment Analysis For Promoters Of Upregulated And Downregulated Stage-Specific Genes
Species: Homo sapiens
Database: Enrichr library Rummagene signatures
Study: PMC8427949
Set type: gene sets mined from supplementary tables of open-access papers
Resource: https://rummagene.com/

Labelled up (141):
EOMES, IRF3, HNF4A, FOXK1, IRF1, EGR1, BCL6B, SOX11, PPARA, FOXJ2, EWSR1, RFX2, E2F7, FOXL1, CTCF, RUNX2, SP3, TCF4, CREB3L2, ZIC3, SP4, NFKB2, FOXD3, DBX1, FOXO1,
EGR2, TCF7L2, FOXI1, STAT4, FOXA2, IRF8, LEF1, BCL6, FOXP1, TFAP2B, GABPA, FOXA1, SPDEF, HINFP, TBX20, ZBTB7A, TFDP3, RBPJ, STAT3, KLF5, HNF4G, ZIC4, SMAD2, ESRRA, RUNX3,
TFAP2A, FOXO3, SOX17, ZNF740, REST, HES5, E2F6, SP1, MYOG, ELF3, PLAG1, ONECUT2, MAX, RFX5, RELB, TEAD3, SOX5, PITX3, FOSL1, FOXP2, CREB3L1, GATA4, GLIS1, MTF1, TEAD1,
THRB, PPARG, FOS, NFAT5, NFKB1, MYCN, RARA, REL, TCF3, DDIT3, SCRT1, SNAI2, KLF9, AR, SP2, RXRA, CTCFL, NRF1, EGR3, ZBTB7B, TCF12, KLF4, SMAD3, ZEB1, RXRB,
SRF, RXRG, FOXJ3, SMAD4, SOX10, NFATC1, ONECUT1, ZNF423, NR2F2, NKX2-5, E2F8, TFDP1, NR3C1, SOX9, RREB1, GATA1, GATA6, RFX3, MXI1, FOXO6, PLAGL1, PRDM1, PKNOX1, TFAP2C, NFIB,
FOXJ1, FOXG1, NFATC2, FOSL2, ZIC1, MYF6, ASCL1, GLIS3, IRF2, E2F4, MYOD1, RELA, KLF7, TCF21, EGR4, VDR
